Organism: Homo sapiens
Source: Probes & Drugs

Targets (4):
- OPRD1 (opioid receptor delta 1): cellular pActivity 6.24
- OPRK1 (opioid receptor kappa 1): cellular pActivity 6.06
- OPRL1 (opioid related nociceptin receptor 1): cellular pActivity 8.39
- OPRM1 (opioid receptor mu 1): cellular pActivity 5.97

Compound: PD091287
